Organism: Homo sapiens
Source: Harmonizome dataset HPO Gene-Disease Associations
Set type: phenotype
Association: gene-phenotype associations by mapping disease genes to disease phenotypes
Measurement: association by data aggregation

Genes (10):
- ANKRD11 (ankyrin repeat domain 11)
- CHRNG (cholinergic receptor nicotinic gamma subunit)
- DLL3 (delta like canonical Notch ligand 3)
- GLI3 (GLI family zinc finger 3)
- MESP2 (mesoderm posterior bHLH transcription factor 2)
- RECQL4 (RecQ like helicase 4)
- ROR2 (ROR family WNT receptor 2)
- SOX2 (SRY-box transcription factor 2)
- TBX6 (T-box transcription factor 6)
- TMCO1 (transmembrane and coiled-coil domains 1)

Set: rib fusion
Complete or partial merging of adjacent ribs. (Human Phenotype Ontology, HP_0000902)
Link: http://compbio.charite.de/hpoweb/showterm?id=HP:0000902
